abnormal type IV hypersensitivity reaction
Mus musculus, Mouse Genome Informatics, Mammalian Phenotype annotations of single-gene genotypes

anomaly in an antigen-elicited cellular immune reaction that results in tissue damage, but does not require Ab participation; the response is seen at the area of contact

Identifier: MP:0002534
Synonyms: cell-mediated hypersensitivity; contact hypersensitivity; delayed type hypersensitivity
Parent terms: is a abnormal hypersensitivity reaction; is a abnormal adaptive immunity; is a abnormal cell-mediated immunity; is a abnormal acute inflammation
Child terms with annotated genes: decreased susceptibility to type IV hypersensitivity reaction (60); increased susceptibility to type IV hypersensitivity reaction (25)

Genes whose perturbation gives this phenotype (9):
- Cd207 (CD207 antigen): Cd207<tm1(Hbegf/EGFP)Bjec>/Cd207<+> PMID:21998450
- Gadd45g (growth arrest and DNA-damage-inducible 45 gamma): Gadd45g<tm1Flv>/Gadd45g<tm1Flv> PMID:11371360
- Ifng (interferon gamma): Ifng<tm1Ts>/Ifng<tm1Ts> PMID:10383743; Ifng<tm1Ts>/Ifng<tm1Ts> PMID:9469425
- Il10 (interleukin 10): Il10<tm1Cgn>/Il10<tm1Cgn> PMID:8823360
- Il20 (interleukin 20): Il20<tm1Lex>/Il20<tm1Lex>
- Laptm5 (lysosomal-associated protein transmembrane 5): Laptm5<tm1Jow>/Laptm5<tm1Jow> PMID:18619870
- Mst1r (macrophage stimulating 1 receptor (c-met-related tyrosine kinase)): Mst1r<tm1Ber>/Mst1r<tm1Ber> PMID:9680329; Mst1r<tm1.1Sew>/Mst1r<tm1.1Sew> PMID:11518730
- Sele (selectin, endothelial cell): Sele<tm2Hyn>/Sele<tm2Hyn> PMID:17456770
- Sell (selectin, lymphocyte): Sell<tm1Flv>/Sell<tm1Flv> PMID:8627170

Further genes annotated to more specific terms (79):
- Trip10 (thyroid hormone receptor interactor 10)
- Il15 (interleukin 15)
- Cd74 (CD74 antigen (invariant polypeptide of major histocompatibility complex, class II antigen-associated))
- Il21r (interleukin 21 receptor)
- Ccl5 (C-C motif chemokine ligand 5)
- Clec4d (C-type lectin domain family 4, member d)
- Ptgdr2 (prostaglandin D2 receptor 2)
- Itgb2 (integrin beta 2)
- Selp (selectin, platelet)
- Tnfsf4 (tumor necrosis factor (ligand) superfamily, member 4)
- Il3 (interleukin 3)
- Gpa33 (glycoprotein A33 transmembrane)
- Rag2 (recombination activating gene 2)
- Ccr5 (C-C motif chemokine receptor 5)
- Lgals2 (lectin, galactose-binding, soluble 2)
- Flg (filaggrin)
- Sbsn (suprabasin)
- Icam1 (intercellular adhesion molecule 1)
- Il12b (interleukin 12b)
- Ccr1 (C-C motif chemokine receptor 1)
- Il1r1 (interleukin 1 receptor, type I)
- Ighm (immunoglobulin heavy constant mu)
- Fbn1 (fibrillin 1)
- Apoe (apolipoprotein E)
- Mmp3 (matrix metallopeptidase 3)
- Cebpb (CCAAT/enhancer binding protein beta)
- Pycard (PYD and CARD domain containing)
- Fcer1g (Fc receptor, IgE, high affinity I, gamma polypeptide)
- Ccr7 (C-C motif chemokine receptor 7)
- Anxa5 (annexin A5)
- Tnf (tumor necrosis factor)
- F2rl1 (F2R like trypsin receptor 1)
- Tcrd (T cell receptor delta chain)
- Trpm7 (transient receptor potential cation channel, subfamily M, member 7)
- Ido1 (indoleamine 2,3-dioxygenase 1)
- F11r (F11 receptor)
- Naaa (N-acylethanolamine acid amidase)
- Ccl17 (C-C motif chemokine ligand 17)
- Pla2g2d (phospholipase A2, group IID)
- Eef1a2 (eukaryotic translation elongation factor 1 alpha 2)
- Eif2ak2 (eukaryotic translation initiation factor 2-alpha kinase 2)
- Il20rb (interleukin 20 receptor beta)
- Ephb6 (Eph receptor B6)
- Sstr4 (somatostatin receptor 4)
- Clec4e (C-type lectin domain family 4, member e)
- Fut7 (fucosyltransferase 7)
- Il34 (interleukin 34)
- Cd28 (CD28 antigen)
- H2-DMa (histocompatibility 2, class II, locus DMa)
- Sema4a (sema domain, immunoglobulin domain (Ig), transmembrane domain (TM) and short cytoplasmic domain, (semaphorin) 4A)
- Foxp3 (forkhead box P3)
- Il12a (interleukin 12a)
- Cd83 (CD83 antigen)
- Tsc22d3 (TSC22 domain family, member 3)
- Ppara (peroxisome proliferator activated receptor alpha)
- Npy1r (neuropeptide Y receptor Y1)
- Ptger1 (prostaglandin E receptor 1 (subtype EP1))
- Spp1 (secreted phosphoprotein 1)
- Il17a (interleukin 17A)
- Nlrp3 (NLR family, pyrin domain containing 3)
- Pgf (placental growth factor)
- Ahr (aryl-hydrocarbon receptor)
- Gpr34 (G protein-coupled receptor 34)
- Tyrobp (TYRO protein tyrosine kinase binding protein)
- Mir21a (microRNA 21a)
- Vipr2 (vasoactive intestinal peptide receptor 2)
- Nlrp12 (NLR family, pyrin domain containing 12)
- Ptger4 (prostaglandin E receptor 4 (subtype EP4))
- Ccl2 (C-C motif chemokine ligand 2)
- Il1b (interleukin 1 beta)
- Mmp9 (matrix metallopeptidase 9)
- Cxcl10 (C-X-C motif chemokine ligand 10)
- Ifngr2 (interferon gamma receptor 2)
- Relb (Relb proto-oncogene, NFKB subunit)
- Ido2 (indoleamine 2,3-dioxygenase 2)
- Il27 (interleukin 27)
- B4galt1 (UDP-Gal:betaGlcNAc beta 1,4- galactosyltransferase, polypeptide 1)
- Mmp19 (matrix metallopeptidase 19)
- Cd44 (CD44 antigen)
